# NKX2-1 (NK2 homeobox 1) (part 2 of 3)

Organism: Homo sapiens
Source: TFLink, small- and large-scale evidence

Targets, continued:
TTC1, ALCAM, DCAF7, ZNF554, BMX, LRCH1, FOXP2, UQCRB, SNAP47, PABPC4L, RALA, CRY2, S100A3, LRRC56, PTGR2, MAFB, ZNF416, TMEM94, SLC16A1, CD99L2, PHF12, MARF1, CPOX, PDE2A, HSPBP1,
SELENOF, DENND4A, DDX60L, PDIA3, HMGN4, PHF13, RFPL2, CA8, IFRD1, TEX261, CNN2, TIAM1, OST4, PFDN5, NDUFB8, GCAT, GATAD2B, PABPC1L, AKR1D1, GPRC5C, SUCLA2, ALG3, LDAF1, GNL1, PTCD3,
DAP, BAG1, TRIM56, ABHD3, FBXO7, RNF138, MTNR1A, ZCCHC4, PSMD11, SLC71A1, IDI1, CRK, MTRFR, GPN1, MTRF1, CPAMD8, R3HCC1, PHLDB2, DDR1, TM9SF4, SPG21, TYW1, C6orf52, COG5, ATP6V0D1,
TCIM, RPP25L, NOS3, MECOM, PLCH1, PLEKHA7, C18orf21, CORO2B, PNPO, ZNF429, TARS3, NIFK, UEVLD, RUMY4, MRPL18, UBE2Z, MAD1L1, CAT, CRYBG2, ABHD16A, TSEN34, CXCL17, TLR6, DMAC2L, FEM1A,
SRPK1, FNTB, SMIM20, UGP2, EPDR1, ADGRF1, MEMO1, STK32C, TRMT11, DGKA, SMIM29, FHIP1B, SPRR3, RBM17, FAM20A, THAP7, ARL13B, NT5C1A, NF2, ARHGAP24, GLA, YTHDF1, CANT1, SNED1, TTLL12,
SULT1A2, ZNF774, ZCCHC17, GABRE, SLF1, WASF1, DIP2C, INPPL1, CA4, SACK1E, ATF2, ATM, BMPR2, CCR7, MCM8, DIS3L, MED11, HSD17B10, TRIM45, DDX3X, PRSS48, MTHFD2, ESYT2, MRPL48, SCRT2,
FSTL3, HIP1R, SND1, EXOC5, PHF20L1, TRAF4, EFHD1, SV2A, EIF4A3, TVP23B, EFNB2, NOC2L, KLF5, MUC5B, BLOC1S5-TXNDC5, KAT7, ABRACL, TTC9, WDR81, CACNB3, FAP, DMKN, TMC6, BIN2, JMJD1C,
SLC48A1, FHL3, RPS19BP1, ARL6IP1, AGBL5, DLK2, RABGGTB, HCFC1R1, RANBP1, ASB8, APP, GPR37, NADSYN1, EPHA2, FMN1, IFT38, MRPL57, MRPL17, PIGQ, TCF19, GCSH, PEF1, OXA1L, HS3ST5, GNG4,
FBXL18, SMARCD3, NACA, FUT3, LBH, CWC15, REPIN1, ZNF76, ZNF764, FOXN3, DSTN, TIPIN, COL8A1, DRC2, LDHB, TM4SF18, DHX29, ING1, INTS9, ITGB1, PTBP1, DKK1, GABRA1, CLEC19A, PAXX,
CNTN4, GALNT7, PNO1, RPS4X, SIX3, RPL24, GRIN2A, HNMT, NDUFC2-KCTD14, SMG9, CGGBP1, SAMD4A, PRDX6, NAA16, EML1, GAPDH, RUVBL2, PALMD, BPGM, SLC60A1, HYI, PELI1, CCR1, ZNF254, GIN1,
MANBAL, TRIM52, PRPF38A, MDM2, PCSK4, UBE2I, LZTFL1, MOB3B, IGFL4, ATP11A, VIM, JOSD1, COX4I1, ZBTB3, CD151, ZNF766, TMED9, KMT2D, ATE1, TRIM2, RTL8A, SS18L1, WDR47, COX7B, TMCC1,
CCDC61, PPP1R3E, TENT2, NIPSNAP3A, AKIRIN1, SP6, BCL11B, CCN1, KCTD16, GID4, WDCP, TMPRSS11F, KAT5, SLC19A2, ZNF839, FKBP1A, NDUFB2, FAM177A1, GPA33, LPCAT3, ISL2, HDAC7, BAG3, PDCD11, ANO10,
HABP2, SRP72, CCDC107, SELENOI, SAV1, ZIM2, IGFL2, MMP10, SIX4, FAXDC2, PIP4P1, SPRR2G, EMC7, DLG1, DNAJC18, CAPN7, ZP3, FBXL13, FBXO22, ZSWIM8, PIGP, SPESP1, ST6GALNAC1, PSME3IP1, MED29,
ARL14EP, CAMSAP2, RGL1, LSM12, TBCC, KRCC1, TFRC, VPS13B, CHD4, MCCC2, COPB1, TBL1X, MFF, AZI2, DSN1, FN3KRP, OVOL2, FAM135A, HAUS4, UBXN6, ABCB8, OGFRL1, KIF22, MYOZ1, PRKDC,
MICOS10-NBL1, ASAP1, MAD2L1BP, ARHGAP11A, PRPF19, SOD2, ZNF25, NIPSNAP2, SLC25A4, GTPBP3, SIX1, BMERB1, ZMYM6, BUB1, RBMX, MAP7D3, SSR1, NT5C, RNF169, TMPRSS11D, PIF1, CEACAM3, IFT74, SEC22A, NECTIN2,
RESF1, OSGIN2, BRINP3, LNPEP, ECH1, GUCY1B1, BLTP3B, MAPK1IP1L, CADM1, S100A6, CIT, ASCC1, GTF3C1, CCDC125, CD82, CMTR2, ANO9, EIF5A2, PPM1L, TIGD2, GUCD1, CNN1, MROH1, TNFSF13B, CSNK1G1,
SLC31A1, CFAP298-TCP10L, IMMP2L, NTAQ1, RTN1, ARRDC1, TLCD5, HADHB, C6orf89, GADD45G, SPATA2L, SIRT2, RPS6KA1, HERPUD2, RBM43, SMCHD1, AQP1, NAA20, ZNF443, CCDC85A, CHEK2, PIDD1, RNASEH2C, PET100, TRABD,
ABCA2, TSNAX, ABCB6, TMA16, PLAA, TIPARP, TIMM22, RAD54B, ILK, BPTF, PVR, PDCD7, C14orf39, GARRE1, THAP9, RNF103, POLR1A, MCM9, NEDD4, CLCN6, RBBP8NL, SLC47A2, KRTDAP, JRKL, NDUFB3,
NPIPB8, CD276, HSD17B11, CTC1, MTNAP1, COL4A2, NOP10, LRRC46, RNF5, RNF187, PSME3, IL20RA, VPS13C, PDE6D, FCRLB, SEC31B, UBOX5, LMAN2L, CFAP54, PIR, TCTN3, CATSPERG, MUC4, NEMF, PITPNB,
DCK, ZNF134, SARNP, STOML2, USP49, MORN1, EP300, LIG4, NADK2, VPS9D1, RAB3C, GMCL1, RPL36A, WFDC3, TRAV13-2, COPZ2, NHLRC2, KCNC3, CCDC146, FEN1, FGD4, TNPO3, CISD2, EDN2, TGFBRAP1,
GOSR2, AGFG1, HHIPL2, SETD7, PXMP4, ACY3, LRRFIP1, PDXDC1, UBA6, RFC3, YWHAG, MT1X, ORAI3, COPS2, TRMT112, VPS18, RETSAT, GTF3C2, PMM2, ACSS2, ZNF681, ATP5F1C, WWP1, TTI2, CNKSR3,
CALR, FAM174B, PALD1, SPRYD3, ZFP41, STAT5B, DNAJC7, MON1B, MEIS1, H2BC5, C6orf132, STARD7, GMDS, PRSS37, SZT2, BET1, TJP1, APBB1, UBR4, EIF2AK4, DRAP1, STARD13, RPLP1, VPS25, ERCC2,
F2RL1, KCTD20, LTB4R2, SPATA2, ZNF460, LRCH4, LIPH, PRPF6, RAD9A, TMEM250, BTD, NUP43, TMEM109, PJA2, GLIS3, WDR5B, ASL, SLC20A1, CEP57, RNF128, ALDH3B2, GLO1, PDE3B, SRSF7, GALNT6,
GPAT3, KCNF1, LRRTM1, PIK3C2B, UBE2C, POC1B-GALNT4, COQ4, SH3TC2, ZNF638, ANAPC10, SLIT2, ESS2, TAPBPL, FLVCR2, TPH2, NOX1, SLC2A4, ZNHIT3, LYPD5, PDLIM2, CMTM3, B4GAT1, TRABD2A, SYDE2, RAB3IP,
SOX30, PCDHGC5, ODC1, EPB41, F7, DHH, SPG7, DCTN6, DGKQ, LIAT1, MEGF9, MIDN, RPL7L1, DDIT3, RFXANK, ZNF12, INPP5F, OR10H1, PGBD2, SPAG9, NXNL2, BTC, COX6B2, SERPINC1, MOB1A,
WDFY1, KLLN, EMC1, PDE4D, ASPH, CAVIN2, GCNT1, ANKRD36, ZFP36L2, KLRC1, PRR15L, ZNF551, DUSP14, ZFP91, LRIG3, ODAD1, CCNB2, SHKBP1, DUSP22, DIMT1, MAP3K7CL, DEFB135, CAMK2N2, CENPP, JMJD7,
BAZ2B, CLN5, MYORG, PRR3, ZNF222, CDK16, MMP15, PI4K2B, ERMARD, ATXN2L, RASSF6, MTF2, PIGY, RPS15A, FAM227A, ASF1B, SACK1D, GLCE, NBEAL2, BORCS8, WNT7A, TRADD, CORO6, ILKAP, KCNMB4,
HYKK, DONSON, C1orf74, FERRY3, KDM3A, GRHL3, ZDHHC12, CDK1, EIF5A, H3C15, ZKSCAN8, AHRR, CDH15, TNFRSF21, RECQL4, DCUN1D3, PSMD5, ZBTB40, POLG2, PDCD6, ZNF394, HLA-DPA1, PCDHAC1, PIP5K1A, THAP8,
TCTA, TRPM4, KIF5B, B3GNT6, BCORL1, COL4A6, TPP2, PXN, LIN54, PRSS23, RBM23, STING1, MAGIX, FAM8A1, FLT3LG, CANX, POLD2, GDF15, RB1CC1, MX2, SAMHD1, BUD31, TBC1D8, ATXN7L1, C11orf24,
CA13, CFAP57, OTOS, ATP6V1G1, HSPA1B, NT5C3B, CHLSN, DHX58, EMSY, ANKRD62, ZFYVE21, LAMB2, JAG1, SAT2, ATG4C, CBLN3, RNF216, DDX10, ZNF613, TTYH3, LRRC8B, TSC22D3, KIDINS220, MYO18A, ZNF57,
ALDH9A1, NBDY, PIK3R2, PPP1R12A, FAM228A, TMEM253, SMIM15, NEURL3, SLC2A14, JRK, SFXN4, GSN, KDM4A, NNAT, WNT3, SQSTM1, KANSL2, SNRNP40, BABAM2, NDUFS2, LANCL2, RHOB, VWA1, SPAG5, PEX39,
DIPK2A, PSMG3, TCF3, FRMPD2, SFTA2, POLR2I, NUBP2, TRAK2, ATF4, DCAF17, CCDC178, IFI27L1, COX15, BRAT1, PMEL, IGFBP3, MED15, ZNF775, ORAI1, SP1, GPBP1, ITGB4, SLC33A2, SMUG1, PNRC2,
MIA3, HTR1A, DERA, BSCL2, GPR35, ZNF695, CHIA, THSD7A, CCDC28A, ARAP2, ASB3, RUMY2, BRINP2, SGPP2, TMPRSS9, STEAP2, MED12, SPATA1, ANK2, HSP90B1, KDM5C, ZSCAN30, PEAK1, TRGV1, ADGRD1,
SOCS4, CKAP2, KAT8, NHSL1, PRELID1, LRRC8C, FKBP5, MFSD8, C5orf22, CLEC2D, SCAND3, DLX4, HEG1, BMP3, RFTN1, CYP24A1, RPL30, STX10, IARS2, ALG13, ZNF282, TIMM29, RAB4B, BRIX1, RAD54L2,
IMMP1L, MRPS18A, CCNT2, TK2, SELENOH, NUP214, CTBS, NAB2, CSDE1, KCNJ11, TASP1, TRIM6, PLEKHA2, SH3BGRL3, CCDC106, COX7A2L, NLGN2, RERGL, RELT, BTBD3, FAM217B, AMD1, ANAPC4, SLC2A8, PSMF1,
SIPA1, DNAJC25-GNG10, METTL5, FIRRM, ZNF324, GVQW3, SUPT7L, E2F3, DGAT1, PRP4K, THAP6, CENATAC, PSME2, FAAH2, PPP1R16A, GPRIN2, CCDC34, PREP, ZNF77, NPM3, CUL2, NFKBIA, AGK, SCN7A, NKAIN1,
JMJD6, TMED5, SART1, VPS35, BLOC1S5, MOSPD1, FGB, H2BC4, YWHAE, AAR2, FXYD3, ZMYM3, ITPRIP, RASSF8, DRAM1, CLEC2B, COQ6, F2RL3, OBP2A, UCP2, MTX3, DUSP9, CCDC63, HAX1, SLC2A1,
DROSHA, ZSCAN23, EIF3K, ABTB2, RCSD1, COL12A1, ZBTB41, NUP210L, DARS1, XRN1, GPR156, ZNF718, HEATR5B, CALCOCO1, PDLIM5, SNAI2, CADPS2, TTLL1, BBX, PHKB, NDUFB6, CEMIP2, TRAK1, FBXO24, ERGIC3,
ARL16, CLP1, HCN3, PRNP, ZNF558, HSPD1, CHI3L1, TENM4, BRWD1, EIF1B, MIER2, ALDOA, RBM5, GPR45, STEAP1, SAXO1, MISP, LACTB2, CCDC171, MRC2, DEGS1, CEACAM5, KCNN4, ADAMTS18, ABCA10,
GTF2F2, CATSPERE, NEDD9, STRADB, CRLF2, CLK1, LYPLA2, PMEPA1, PALS2, RNASEH2B, S100P, CLIC1, EIF4E2, ACIN1, ITPRIPL2, BLOC1S6, CDKN2C, TMEM50A, WDR77, RXRB, SFTPA2, TSLIG3B, POLB, PANK2, EPM2AIP1,
CTPS2, SETDB2, EPHX3, CACTIN, THEM5, ZCCHC8, MCOLN1, PRRC2C, ISCA1, LIX1L, TSKU, MAST3, HECTD1, HNRNPC, ADNP2, SERPINB7, ARIH1, ATOSA, GLT8D2, SENP8, SEC23B, ZFAND2A, SLC26A4, GBF1, MAN2A1,
RAB8A, CPSF1, AHI1, NOLC1, POLR3A, COL6A5, PPP1R12B, ATXN7L2, INTS14, CHI3L2, PCDHAC2, C11orf98, GNA12, UACA, ATAD5, AKT1, ATPAF2, EEF1B2, EIPR1, CDC23, TM9SF2, ATAD2, MICU2, H2BC15, JAGN1,
ADAM9, ADRB1, CCDC194, RPS19, CHCHD2, TSPYL1, ZNF354A, ETFB, AUTS2, CNR2, FIGNL1, MPDU1, HOXD12, STON1, APOA2, IKBKE, IFFO2, TBC1D4, COL7A1, RBM33, SKIDA1, EXOC2, MDN1, SCAMP4, CHURC1-FNTB,
NCOA7, FAM193A, TMEM38A, FNDC3B, METTL13, PARD6B, SLC6A14, MYD88, CXorf58, ACTB, PIGZ, ZNF19, TMOD3, PTRHD1, PPP1R15A, TSPAN6, NR3C1, IER5L, ZNF284, KRT17, CREB3L1, TRIM54, EFCAB11, ITGA1, ZBTB34,
IL36R, DHX37, C12orf42, MIOX, PCGF3, TSN, PDIA6, ZNF843, C18orf54, PDAP1, FSTL5, EYA2, ZBTB35, ARHGEF9, SLC35A1, JPT2, CFAP418, BPNT2, CAMTA1, KLHL23, CHRM4, KAT6B, MAPRE1, NAP1L4, SVOPL,
NUP205, STIMATE, OAT, NTRK2, ZNF510, GLMN, SUN3, RCN1, SRA1, KPNA5, SMARCD2, ZNF285, GALNT2, SRGAP2, C2orf15, PCYOX1L, IRS2, SMIM14, FRMD5, BCCIP, CTSD, SART3, RMC1, TSTD1, SCRN3,
CPA3, TLE1, PAN2, CITED1, AADACL3, MAP3K21, DNAH3, SMC4, SH3GL1, ATP8B4, SENP3-EIF4A1, GLG1, SMARCC2, PLEK2, BHMT, LRRC47, RIN1, RPL9, C12orf57, TIMM8B, SPAG8, CDC7, PPP1R8, TRBV13, SMAD6,
SHLD1, ETV3, TMED10, PSMA7, PELP1, ZDHHC17, LIMK2, BIRC3, CARD14, RBSN, CIP2A, ECM1, CNOT11, PLPP3, WIPI1, RTKN, C6orf120, MED27, C11orf68, TRAV26-2, ZNF783, PABIR3, SPRY2, IL15, FKSG63,
CCDC88A, STX6, TOB2, PRDM4, LTBR, SEMA6C, PSMB5, TSGA10, OSER1, PCOLCE, ASF1A, FBXL2, SH3BGRL2, GTF3C6, CRYL1, RBIS, MARCHF9, RALBP1, DENND4C, TMEM25, PAPOLG, EAF2, ACOX3, GNG5, PRDX5,
SNF8, MARCHF6, PMPCB, EEF2KMT, DDX39B, KLHL24, LOC112694756, SIX5, HSPB1, ITPR2, GOPC, NBPF11, ZNF787, NYAP2, FRMD4B, PAX6, CEP290, SERTAD2, TMEM182, TMTC2, HIVEP3, NDUFAF7, PKD1, NPDC1, CCNB1,
SENP7, LUC7L2, MASP2, PIKFYVE, CCNT1, UNC13D, HDAC10, WDR87, PITPNM3, PUM2, NCKAP5, IGF1, PPP3R1, ADORA2B, PHOSPHO1, JOSD2, PSEN1, KYNU, IRAK4, CPAP, GTF2E1, CCDC192, KIF3A, NBEA, FOXJ3,
STEAP3, SUB1, RECQL, TBX3, COPE, ZFP1, PARP9, FTH1, P4HB, HEXIM2, RSRC2, UPF3A, ATP10A, ZNF217, PHF23, CALU, NXT2, TAOK1, SEPTIN11, TENT5C, STEAP4, PTMA, YTHDC1, ZC3H3, CLIP4,
CTHRC1, NIPBL, PARK7, NANOS1, GRB7, PARS2, SAP30BP, TSPAN8, CCDC198, NUDT17, TMEM87A, DNM1L, PHLDA1, SMIM5, AARS1, TAF5, KRTAP19-3, PDE8A, RNF217, ASXL3, ASPHD1, ZNF133, TMEM167A, RPRD2, C1QL1,
ELK4, TSSK3, HSPB8, CYB5D1, RTL8C, SLC25A26, CCNY, PTGS2, PTPRK, CD22, MESD, CIAO3, SLC46A3, NDUFC1, CDK3, PDGFC, UCHL3, PKP2, IGSF8, SDAD1, CFAP61, DERL2, BLTP1, PIAS3, TMEM170A,
CELSR2, ZNF337, AKR7L, RPN2, MINPP1, PWP1, KAT6A, HAS2, CEP72, ROS1, TBC1D1, MYO1B, NACC1, PLRG1, RBAK, C1orf210, HYCC1, SLC25A18, LRRC37A3, ZNF691, ETAA1, MYH14, XPA, CDCA3, XPNPEP1,
PRPF18, NUCB2, TGDS, PLAUR, VKORC1L1, RRAGB, IQCM, RNF151, MASTL, MRPS21, AMMECR1L, EVI5L, LSM2, PNKD, SAR1A, FAF2, KTN1, LMNB1, EID2B, NOP58, TMEM69, SET, NINL, ROBO2, BCL7C,
YBX1, KSR1, SLC25A45, PARP1, ZNF142, FUCA2, KCNG3, SCARA5, RNF13, RER1, RRM2, NDUFS4, F2RL2, OAS1, ZCCHC24, ZSCAN2, TUBGCP6, DTD2, PALB2, DUSP11, ITPKC, DNAAF10, ADSS2, RAI1, NUP85,
SMAP1, ARPC2, NCOR1, FAM161B, SLC35B3, PTPN2, EIF4A2, PALS1, SGK1, EPHB4, SLC67A1, ELF1, SH2B3, STAMBP, MTOR, SPHK2, ABCF1, PSMA1, ACADSB, EZH1, ASIC1, MVP, ATL3, TEDC1, ZNF286A,
KIFAP3, CCDC159, PCDHGC3, MCM7, PTEN, CAPN2, DNAH7, PIGO, PTDSS2, SNRNP25, ESR1, STAT6, SLC7A5, LRTOMT, WDR59, NCAM2, ARHGDIB, EXPH5, OXCT1, DOC2A, PWWP3A, TFCP2, KRTAP4-6, SLC5A1, FANCG,
RCHY1, TMEM167B, SLC25A37, TOP2A, PRR14, PIGB, YWHAB, BUD23, TRMT6, AKIP1, PPP1CB, FBH1, AMPD3, FARSB, SEC14L2, CDC42EP4, COX6B1, BPIFB2, H6PD, GMFB, UPP1, SDC3, AAMDC, RPS25, SNRPE,
AGTRAP, COG2, MRPL10, ZNF467, ARL2, LIMK1, RNF39, DGKG, TMEM184A, CCDC33, HEY1, PSMD1, AKR7A2, B3GNT4, PUS3, ST7, PC, RHOT1, TEX22, S100A13, WFDC10B, AKAP9, TNNC1, REEP6, STX12,
ZBTB6, RPL26L1, CCDC12, ZNF692, PGP, POU3F2, GAS1, LYRM2, TMC5, MAFK, RITA1, LARS1, ACOX2, ARHGAP19, PATZ1, C4orf33, CPNE3, SSBP3, CXCL8, TNNI3K, B3GNT5, TBPL1, DNAL1, HDAC1, SRRM2,
PPAT, WAPL, LPP, RABEP2, KLHL32, ATP7B, BBIP1, PPA1, NPIPB2, TMEM44, SMG7, PIK3IP1, SEPTIN2, VEZF1, TSPAN17, OGFOD2, DPH1, CARHSP1, BPNT1, H2BC26, APLF, SCYL3, CD59, WDR74, TSC22D4,
RNASEL, PRMT3, RLIM, MXD3, ANK3, EIF3E, LMNA, ZNF205, KLHDC9, ADD3, KLF16, RNF34, MTF1, WDR82, RICTOR, BBS10, TSC2, TC2N, PKD2L2, PLCB1, MYCBP2, SPHK1, USPL1, CCDC117, HIRA,
MACC1, LAMA3, NUDCD1, MDGA1, UBAP2L, BCL2, EXTL3, RCBTB1, GDF5, CPNE4, GFRA3, TMEM265, IFI6, GCDH, MTX2, CNIH4, TXNL4B, RBBP6, SH3BP5L, ZNF106, ZSCAN29, TMEM165, RALGDS, MACROD1, CD2AP,
VRK1, MYO1E, ZNRF1, BIN1, TBC1D2B, MICAL2, SEMA3C, GALNT4, FIGN, RBM4B, LCN15, SLITRK5, DHX40, H2AX, SLC18B1, ZNF557, GPAA1, PRR4, PLEKHB1, GPX4, MTRES1, FAM78A, UBA5, EVI2A, CDK2AP2,
BHLHE41, SMURF1, TPD52, MAPK7, HYOU1, STK17A, CDIN1, DNAJC6, ZNF841, C2CD4D, OSBPL5, C18orf32, EIF3D, ERG28, MRPS31, FBP1, RBM10, PMP22, IGFL1, ZNF296, IL23R, GRXCR2, DLAT, NEK8, ADISSP,
ATG14, DKC1, RPS3, STN1, RNF215, DHRS7, PRSS27, C2orf92, STEEP1, LRRC4, HID1, TAF6L, ZNF585B, RNF214, AIRIM, RPL7A, ZNF593, DIABLO, FIBP, EIF3J, ATXN7L3B, MTCH2, CDCA7L, DPH2, MRPL30,
TUBGCP3, RAP1GAP, MPP1, CXorf66, NFATC2IP, NRP2, EIF4E, NMRAL1, CXADR, RHOBTB2, RFC1, SPRING, UBR1, ZNF562, INPP5J, FLRT3, MCF2L2, STARD3NL, ZNF214, THUMPD1, ZNF175, DCTPP1, JMJD4, FRS3, TOMM20L,
MORN4, PTPN4, USP38, TTC39B, ENO1, SSC5D, ARNT2, SLC4A2, PEX6, DZIP3, IPO11, KLK11, MROH2B, FEM1C, RILPL1, GPATCH2L, ARHGEF38, TM9SF1, PLAC8, ZDHHC4, HES4, RBKS, NUP42, STAU1, LOXHD1,
PCNP, ADAMTS15, ATAD1, TMEM144, ARPC1B, PHF1, DDX18, SDCBP2, SOS2, TDP2, F3, AARSD1, IRF2, RYBP, PSRC1, MANBA, CHPF2, CDC25A, MGAT5, JPT1, EXT1, WWC2, PRPF31, FMO4, DCAF15,
CAND1, EHBP1L1, SRSF6, SHARPIN, ZNF699, HELQ, ATOSB, POMT2, TNFRSF10B, NEMP1, KANSL1L, GHR, UBL3, GCNT3, EIF5B, UBE2E3, IL12A, CHN1, IPMK, CFAP36, STK32A, TESK2, COL27A1, SYNPO, IDS,
NGRN, NUP155, SUCLG1, CCT3, ASCL5, IREB2, PIGL, CMTM7, GON7, NDUFAF2, TBC1D9, ANKRD1, BRI3, RPS29, PRICKLE1, ARMCX2, YBEY, RAI14, CARMIL1, MED21, RARS2, EGR1, KCNV1, WASF2, TBC1D19,
SRGAP2C, USO1, NCEH1, NTNG1, GTF2IRD1, ORAI2, MAFA, DNAAF11, BRSK1, H3C1, CYB5R5, STMN1, ANKRD22, RORB, CFAP45, EVI5, ING5, ATG3, HIF1A, PTGES2, ACVR2B, SUPT3H, RPL35, TKT, CISD1,
FBXL20, NPHP4, ARMH4, METTL15, MTR, SETD3, G3BP1, SPDEF, ABRAXAS1, RAPGEFL1, DYNC1I1, ERBB3, CCSER1, GLS2, UBE2F, MIDEAS, MEX3B, TLR1, FBXL4, AP4S1, FEM1B, HERC3, ATP6V0A1, MUC1, SFT2D3,
ARHGEF19, AIPL1, HDGF, DAGLB, STK24, RETREG2, IRX5, SCNN1D, GEMIN4, CELF2, BLOC1S3, L2HGDH, MFSD11, RNFT1, DNASE1, GPHN, BNC2, EHD3, KNOP1, CEP41, PTH1R, ROCK1, TIPRL, SMAD1, TPMT,
AP1G1, CARD19, YIPF2, SPNS2, FNDC11, LUC7L, GALNT14, PPARG, GTPBP8, TWF1, MYO5B, ZNF540, DAZAP1, CITED4, LDB3, CTNNB1, ZNF426, MBOAT1, SLC25A40, HOXA13, PPP2CA, VRTN, BBS12, CADM2, DIXDC1,
NEURL1, STAG2, CTSS, GBE1, KRT19, FSCN2, C3orf49, EVA1A, DHX9, CHKA, LRRFIP2, NDUFB9, P2RX4, GLUD1, EPAS1, CSNK2B, CHCHD3, GLCCI1, PGK1, ZNF264, INTS6, IDUA, NBPF3, OAZ1, CHMP4C,
CAPN1, HELZ2, MCTS1, PMS1, PRKRIP1, ZC3H6, DOCK9, MED23, WRNIP1, PRDX3, DIO2, LDAH, NOVA1, CAPN10, AFTPH, FBXO5, RSRP1, BBS7, PAOX, RNF121, SMG1, IFT80, CACNA2D1, TMEM141, MIS18A,
PPIG, TNRC18, CUL3, TTC22, GNB2, FAM185A, PDK4, SPTAN1, MTCH1, RGS9, PPFIA3, STX17, COCH, PLXNC1, GLI1, RPAIN, TMED4, DHX15, CDCA4, RPL22L1, COLEC11, NUP35, RBM22, ZNG1E, SNRNP200,
RTL5, CNTN1, ZFTRAF1, TCEA1, BOD1, XRCC6, RAPH1, SERP1, CNTNAP2, ZC3H4, HLA-G, BFAR, RPL38, PPP2R2D, DKK2, HECTD3, OSBP, HOXA4, NUP98, MAML2, KIF23, ZC3H12C, PTPRJ, KCP, ARFGAP3,
RAD51AP2, FBXO4, EPS8, ZDHHC9, SRRT, GPRC5B, WDR38, LTBP1, ADPRS, GSS, RPL13, RBM7, KLF11, MRPS9, SMG5, STRN3, TMEM267, QTMAN, TRAV40, ZNF669, LHB, FKBP2, ACY1, PPM1J, TSSK6,
TMEM183A, GRPEL1, SMC1A, ALKBH6, ALDH3B1, FHAD1, ACP1, OGT, SYNGAP1, SFTA3, CFAP95, GLB1, FERMT3, ARL4A, THNSL2, FKBP14, ARMC10, ARNT, NUB1, ERCC1, GMEB2, USP22, MBNL2, SPRR1B, ZBTB1,
SIK2, SF3A3, SPRED1, FRMD6, MLPH, SLFN12, NDUFA8, C4orf51, IGLV3-12, CELF3, KIAA0319, SLC7A7, SCARB2, COX17, EIF2B4, HMGA2, MCM3AP, CEP15, PDIA4, YPEL2, COA6, DNAI7, TMEM106C, PPP4R2, URM1,
CNP, REV3L, MAPK12, ATP5PO, CFAP20, TRIM11, ATP5PB, TSPAN13, MTHFD1L, MGST1, AADAT, OTUD3, VEGFC, MND1, PIGT, C7, SOCS5, ZBTB25, DDA1, SDC2, KLRK1, TRIOBP, SYBU, EFHC1, TAF1B,
TNIP2, RNPS1, ACAD8, SCRN2, C11orf65, TMX3, MYCN, EEPD1, SRSF1, CCDC148, ATP6V1B1, LEMD3, BMI1, KIAA0753, SUCLG2, YARS2, TRAV36DV7, SMARCA4, DLEU1, SURF6, QSER1, ATP6V1D, EDA2R, SLX4IP, MFSD2A,
NEK11, STAMBPL1, COLQ, PLK3, ALG14, IQANK1, ERLEC1, HSPA1L, CHRNB1, LAMB4, TMT1B, ST3GAL5, INTS11, IL21R, ABHD2, POLR1E, HIGD2B, UBL5, PIK3CB, SMARCAL1, ZNF397, CLDN16, FAM89B, ZMIZ2, NDC80,
ZGPAT, CYB561D1, HNRNPK, GLOD5, WDFY2, POLR2E, GPR63, TRIP4, HK2, PLAU, RAMAC, RAVER1, NRXN1, MOB3C, BARHL1, CXCL2, ZSWIM3, SMARCD1, SLC1A4, ADTRP, VPS13A, S100A16, ATP6V1C1, SLC26A5, DCTN3,
SFN, WIPI2, SCAMP3, MIEF1, AGO4, PLA2G12B, CDH2, YWHAQ, H1-4, HTRA2, INHBB, KCTD2, RALY, CLIC2, SLC38A9, ZFP28, CT83, TCF4, SLC26A9, MED31, ITGB3BP, RGS5, MPI, MS4A15, REXO2,
CDK18, PLXNB2, SEMA3F, SBF1, LARGE1, PYROXD1, SH2D3C, ZNF48, ZFYVE27, CARD6, NUCKS1, B3GNT9, SIGLEC15, NUSAP1, ZNRD2, RPL29, FAM218A, TMEM150B, MTG1, SLC2A9, RNF26, GATAD2A, LLPH, C1GALT1, KCTD14,
CYB5B, JPH1, FXYD5, BFSP1, U2AF1L4, ANKS1A, XPR1, NKX2-2, SF3B1, OSBPL6, ASB16, METTL16, PSMD7, ACOXL, VXN, TCEAL8, CCDC97, HSD17B3, ICAM1, TOB1, ZFAND5, GSTZ1, CLMP, ZNF652, CBX5,
CLCC1, ZRANB3, TMEM60, RGL3, ARHGEF40, NASP, DIP2A, SLC34A1, BCR, MARCHF7, ZNF586, NHEJ1, ABHD17B, GOLT1A, CEP131, SNX4, LRP12, PEX11B, SLC25A32, SORBS1, C6orf62, ZBTB11, XIRP2, PHB2, ATF5,
RAP2A, GPX1, FBXL9P, WDR41, ARHGAP1, PRPF40A, SGSM1, MAP3K9, RUFY1, ARFRP1, PLSCR3, ODAD4, UBE3B, KGD4, SGF29, C1orf216, ANTXRL, TNFAIP8, ATP5PD, DMGDH, TIMM23, ZC3H7B, EXOC4, DLG5, NEK7,
ACO2, RAB30, MPIG6B, GPNMB, MBNL1, CDK5, FAM32A, IQCE, CATSPERD, RNF167, NUDT16, MORN3, SF1, LIN9, MMP7, SLU7, ZBTB17, KIF20A, NAA40, OXR1, ZFAND4, PEX3, POLR3H, FOXL2NB, PKNOX1,
KLHDC10, SPATA4, SLFN12L, CA14, RFX2, NUP133, UBAC2, DHRS9, KIF3B, ZNF471, MOB3A, BRD2, FBXO30, RPL36A-HNRNPH2, LGALS1, PTCH1, HNRNPM, PEX12, NFIB, TMEM105, LY96, CDCA2, SNRPD2, SCAND1, TRDMT1,
RNF19B, C8orf44, RAD54L, FCMR, UMODL1, GLIS2, ARHGAP12, GPT2, TXNDC17, PSMD12, TTLL7, C2CD3, BTBD2, TSPAN5, EGFR, WDR43, CALM1, PA2G4, GSE1, EPHA3, ZNF878, NMB, SCAP, RNASEH1, TEX264,
IL31RA, MDM4, PNISR, MPHOSPH6, UQCRC2, UGT8, DSE, ERI1, OR4K5, CENPU, ARPP19, VOPP1, TM2D3, FAHD1, TMBIM6, DCLRE1A, IRF9, BCL2L12, TSPAN33, MSI2, RAB6A, BZW2, SPPL2B, HIVEP1, SHROOM4,
TNC, SBNO1, TANK, ZC3H15, PPP5D1P, WFDC2, GPN3, GDE1, PSMD10, STX8, DMXL1, TAS1R1, F2, COPS7A, OSMR, CFB, PPP1R2, TRIM27, CEP128, NUTM1, LCK, FHIP1A, PPARD, IL2, ZNF30,
ZNF773, MYOF, SDCCAG8, THEM6, PISD, NAIF1, GFM1, C1RL, DERL3, TRGV11, C9orf85, FGF7, LRRC49, KRTAP4-9, SUSD6, TSLIG1, SCYGR10, ALDH4A1, SPINK13, KIF11, PPP1R11, APPBP2, NAA35, VRK3, PIAS1,
TSEN54, MAFF, RGL2, KCNJ4, ZNF112, ATG4A, BNIP1, LRIG2, PSMC3IP, SLC12A5, TBCE, FXR2, PCBP1, RPS6KA2, RAPGEF1, TPD52L2, ZNF235, MCFD2, SYF2, CDK5RAP3, RANGRF, MIS18BP1, ADNP, LRRC52, APBA1,
DAPP1, CCSER2, POLDIP2, POP7, EMC8, CTDSP1, MAP2K1, LAMP2, GMPR, TSNAXIP1, CLIC3, FAM114A2, CCDC7, GRAMD1B, STAB1, GSTP1, LRRC31, MAP4K1, SMAD3, PPP1R1C, BUB1B, MYH9, FAM174C, SNTB2, WDR25,
ZNF763, ZNF233, IFT56, ZFP62, RIPK4, HAPLN1, AKNA, H2AC25, RIT1, SLC52A3, CRB3, KLF3, ABHD4, RAB10, CDK7, KMT5C, FAS, OXSM, SLC26A8, CZIB, FAM133B, PSMA4, SRF, RNF111, DDIAS,
RPS9, HINT2, TMTC3, SETD1A, DHPS, ATP2C2, EFCAB14, ZNF786, PSMC2, DCBLD1, TRA2A, MEIS2, CEP43, CREB5, ABLIM3, SEPTIN9, POR, MAPK10, TSPAN14, RAB28, EMP1, ZBTB44, MRPL27, RPL27A, CPD,
ZFPM2, H2BC21, ZNF736, GFPT2, ANXA3, SCGB3A2, CFLAR, SMPDL3B, CDADC1, USP37, HAUS8, TSPO2, BCAR3, DBNL, UGT2B11, ZNF678, MCC, HTT, CAPZA1, MSH3, APBB2, PJVK, ADGRF4, EEF1AKMT4, CD24,
CCDC86, ELAPOR1, ATG12, CIROP, LRIG1, SFI1, PHF3, HNRNPUL2, CHD1L, MCF2L, VRK2, SRP14, STK11IP, SSTR2, TRAPPC2, MEFV, ATR, MTERF1, EIF4B, SLC25A6, KATNIP, NPC1, GSK3B, UROD, C5orf34,
LUM, PSMB6, TOP1, NAPA, ZSCAN31, MYEOV, ANXA9, RSPH6A, CCDC149, CLASRP, CDK17, NPTN, PLEKHA8, C2CD2L, B4GALT5, ELF2, CYBA, NRG2, HMBOX1, DPY19L4, MBOAT7, FJX1, CLK3, ST3GAL3, FAH,
SCN3A, ERAL1, MAPK6, PDCD1LG2, SLC30A9, MRPS15, SYNE1, HOXC13, FASTKD4, RPLP0, CAPN14, PEX10, SMC3, PI4KB, PRXL2C, TGFB2, FAM86C1P, C19orf33, NBN, FCRL1, ZNF141, PANK1, OR7C1, TULP3, EED,
GPSM1, PPP2R5E, PSMB1, H2AC4, TMEM216, MKNK1, NFKB1, KNL1, SPAST, STK11, GSK3A, PRR15, ZNF721, PRRT1, ARID1A, CAMK2D, VARS1, KRT8, NARS1, ETS2, RNF125, FAM156A, PCDHB2, ALG11, FZD5,
FCHO2, ERAP1, ZNF780A, NPM1, CBX8, AKT1S1, AFF1, TMCO6, CSF3R, TAB3, NUP93, TFF1, TNIK, ZFAND6, PDS5B, UBE2F-SCLY, TERF1, ABCE1, CDR2, CLPTM1, ZNF785, ADAMTS1, MEPCE, MBLAC1, BSDC1,
PPFIBP2, CPSF2, AGO1, ANO8, DHRS13, ZNF860, ZNF675, ADD1, SMPD1, PRRC2B, LLGL2, SLC12A8, DYNC1LI2, BEGAIN, MED25, GCC2, SAP30, FXYD6, C11orf86, ZNHIT6, ZFYVE26, DHX38, ZBED2, POLR1D, TFEC,
PITHD1, TXNIP, RRP8, NEURL2, AFDN, CBLC, CSNK1E, FBXO33, MYO9B, NARF, ZYX, VTI1A, TMC8, MYL11, FAM174A, GGA2, FOLR3, ANXA11, CABYR, PSMD8, FAN1, PCDH20, IL33R, SMAD7, SEC24A,
CLDN1, SP2, ITM2C, DNAJC10, KLF6, CASD1, NCAPH, HSD17B6, RAG1, EPS8L2, AXIN1, EXOSC3, TRIM55, METTL1, CCT8, ZNF507, CST2, AASS, UBN1, CYRIB, PCTP, RIPK2, IGFLR1, DVL2, ZNF180,
PUF60, RMDN3, AFG2B, ANKRD6, KRT86, TEKT3, ESF1, HNRNPU, KNTC1, TANGO2, PPM1K, MORN2, S100A1, AP4M1, ZNF484, PLEKHF1, SEPSECS, MAGOHB, NDUFAF3, KRR1, PPP1R3D, CYGB, TRPT1, MRPS24, ATP5MF-PTCD1,
COX7A2, ATP5MK, PHB1, IFT20, PKIG, SYSRN, PUS1, AGBL3, SNX3, BET1L, NFE2L2, KCNK1, THUMPD3, FRAS1, RAB3A, AKTIP, INHA, SCOC, SURF4, LRPPRC, DRC10, NELFCD, HSP90AB1, PPP2R1A, RAB11FIP1,
LARP4B, RND1, PKHD1, SCRIB, USP1, NECAP1, LONRF3, IRF2BPL, RAB5B, SGCE, NAA15, ZSWIM1, NUDT8, TRIM23, DCDC2, PRPS1, TTC28, AGAP1, NCOA6, HEXIM1, ULBP3, EEF1AKMT4-ECE2, SQLE, ANKRD52, RGS3,
CBX3, HOPX, SP100, HACL1, NDUFA13, DISC1, PDXP, SYVN1, AP1S1, PCSK7, PARP14, CDK4, DNM1, ADH1C, RBBP4, CAPS2, IGSF9, USP47, IPO9, WIPF2, GNG7, C1orf226, PCNT, BCL2L13, BACH1,
MFSD6, RPL39, KLHL29, NET1, ZNF473, CDC16, SH2D4A, COPS8, ZNF234, DBT, CAPRIN2, SLC24A1, ATP6AP1, DOP1A, NT5E, NOPCHAP1, ZFAND1, ALG12, CASTOR1, SLC41A2, BORA, SPAG7, ENTPD6, RRBP1, ZNF614,
DEAF1, CTNNA1, IFT22, G3BP2, CCM2, GRPEL2, ACTR3, ATP5F1A, SLC33A1, RSPH1, ZSCAN9, ARL5B, USP43, APOL2, EXD2, MRPL50, TRIM33, GNLY, RBM47, EML6, TRIM6-TRIM34, TNPO2, E2F5, SH3GLB1, CLINT1,
UBE2L5, MAP1LC3B, PIH1D1, PAK6, NFX1, SPOP, CDRT4, OBSL1, ERH, RBX1, PPIH, MAGEF1, CNST, FOXM1, ZNF624, FBXO28, CREB1, PIP4P2, GCNT2, ZNF425, THAP2, DBF4, SCGB2A1, CLK4, NPR2,
SLC35B4, ROR1, NRG1, TOM1L2, HSPA1A, EFNB1, ANO6, PLEKHM3, UBE2N, SPSB2, GNA14, NR1H3, EPM2A, BYSL, MIB1, RHOH, ITPRID2, UMAD1, WSB2, FANCM, KSR2, COMMD9, TCERG1, NBPF12, NSUN6,
CLDN7, DOCK4, POLR2A, SEC22B, POLR1F, CLPB, IGSF3, RSPH4A, PCLAF, RGS17, RPS18, SUPT20H, ADAM29, FNBP1L, THRA, EMD, CPE, CNOT6L, PSMC1, ARHGAP4, KDELR1, FASN, SDHD, DCAF1, RAP1A,
SP3, PRSS8, CLOCK, MANF, CDKL5, SIRPA, EDEM2, FIZ1, CCDC85C, PTK2B, HSPA6, SLC17A5, INPP5D, BICRA, SYT11, PPP6R3, SH3BP2, HELZ, MAST4, SETD1B, APTX, PLCL1, TNRC6A, ELMO2, C3,
CASP3, PHKA1, SNX29, SMARCA5, KLHL22, KLHL7, PAQR7, ENTPD7, C11orf52, C17orf100, FICD, SRSF10, MRPS14, ATP5F1D, DOP1B, GARS1, HNRNPA1, FOXO6, GPHRA, AHSA2P, SEL1L3, TYW3, BMP2K, BAX, COQ8B,
MRPL52, MEF2C, GSTA4, SLC35H1, RUMY1, COX14, DENND3, TRAPPC3, STYK1, ZNF594, ZNF706, PLGRKT, STK39, PRIM2, VCL, DELE1, RAC1, PEX16, TMEM70, EMG1, ETS1, S100A14, ZMPSTE24, MTFR2, PPIB,
PIMREG, TRIO, LONRF1, SAC3D1, ABCB7, ZNF3, DLGAP5, PTK2, MAP2K3, LAMB3, PNPT1, LMNB2, EMC2, FKBP3, RNF224, PDGFB, UBC, ALKBH8, SEPTIN7, NMD3, MCCC1, BCKDK, ZFAT, HNRNPH2, ALOXE3,
LRRC36, MTG2, RPUSD2, MTCL1, HNRNPA2B1, ADAMTS6, SPPL2A, VTCN1, GLI3, FCRL4, PTK7, SNX15, COQ5, NKX2-1, TUBA4A, PINX1, FTSJ3, MTPN, PPP1R13B, TPT1, AK2, UNG, RO60, C17orf67, DNAAF9,
PIBF1, CALCOCO2, PRR11, RRP15, NANP, TPM3, GNL3, NEK3, ZNF7, FKSG49, CD101, BORCS5, RCN3, HSPE1, PARP4, UCKL1, EIF2S1, MUC15, CLSTN3, ZNF26, FBXL6, ARL2BP, RBM14, PADI4, ENAH,
PDE11A, GALM, CTNND1, R3HCC1L, SLC71A3P, BRPF3, SLC52A2, LONRF2, USP4, SEC14L1, MFAP3L, ALMS1, TRAPPC13, NDRG4, CDKN3, SLC35A4, BMP5, LPCAT4, ALG10B, NUDT2, PIERCE2, APOBEC3D, CD274, CS, CCNG2,
PSMC4, CEP63, BANP, RNF225, TNS3, FASTKD5, SLC25A42, CLDN12, MAN1A2, EPN3, VMA22, ZNF107, ZNF608, VPS39, CCDC90B, RCC2, MYBPC1, ISG20L2, IRGQ, CDC6, ECD, ZHX3, DTX4, RNF11, SNRNP70,
RAB3GAP2, CSGALNACT1, CWF19L1, SYNCRIP, FBLN1, BOLA1, UTP25, UBE2H, POLR3C, DPCD, RACK1, RNPEPL1, ZNF70, UTP4, NDNF, CLPX, RSL1D1, CDC73, CELSR3, SRPK3, KALRN, STYX, POGLUT1, TADA3, CTU1
